Organism: Homo sapiens
Source: Harmonizome dataset DISEASES Text-mining Gene-Disease Association Evidence Scores
Set type: disease
Association: gene-disease associations from automated text-mining of biomedical literature
Measurement: association by text-mining

Genes (18):
ENO2 CNN1 SYP MIR100 MIR10B TAGLN MIR145 CXCR1 CHGA NCAM1 CDKN2A CXCR2 TP53 CDH2 POMC GLB1 AVP ERBB2

Gene set: cervix small cell carcinoma
